Gene list: disequilibrium
Species: Homo sapiens
Database: Harmonizome dataset GeneRIF Biological Term Annotations
Set type: biological term
Association: gene-biological term associations from literature-supported statements describing functions of genes
Measurement: association by literature curation

Genes (286):
ABCB11, ABCC5, ABCC8, ACE, ADA, ADAD1, ADCY9, ADH1C, ADIPOR2, ADORA2A, AGTR1, AKAP13, ALDH2, ALOX15, ALPP, ANKK1, APEX1, APOA4, APOA5, APOB, APOBEC3H, APOC1, APOC3, APOE, AR,
ART1, ARVCF, AVPR1A, B4GALNT1, BDNF, BLTP1, BRCA1, BRCA2, BRD2, BTNL2, C2, C3, CACNA1C, CACNA1H, CAPN10, CCL8, CCR2, CCR5, CD28, CDKN1A, CFB, CFTR, CHAT, CHRM2, CHRNA7,
CHRNB4, CIITA, CLEC16A, CLINT1, CNBP, COL1A2, COL6A1, COMT, CRHR1, CRY1, CST3, CTLA4, CXCR1, CXCR2, CYP11B1, CYP11B2, CYP19A1, CYP1A2, CYP2C19, CYP2C8, CYP2C9, CYP2D6, DBH, DISC1, DLST,
DLX6, DNAAF4, DRD2, DRD4, DRD5, DTNBP1, EBF1, EMILIN1, EN2, ERBB4, ERCC2, ESR1, F5, F8, F9, FAP, FCER1A, FCGR2A, FCGR3A, FCGR3B, FCRL3, FCRL5, FGB, FHIT, FLG,
FMO3, FMR1, FTO, FUT3, G6PC2, G6PD, GABRA2, GABRB1, GABRB3, GABRG1, GABRG2, GAD1, GATA3, GBA1, GCA, GCK, GCKR, GFRA1, GGT1, GH1, GHR, GHRL, GJB2, GLC3C, GNAS,
GNE, GRIK2, GRIK3, GRIN2B, GSTZ1, HAVCR2, HBB, HFE, HIPK2, HLA-A, HLA-B, HLA-C, HLA-DPB1, HLA-DQA1, HLA-DQB1, HLA-DRB1, HLA-DRB3, HLA-DRB4, HLA-DRB5, HLA-E, HLA-G, HNF4A, HSPD1, HTR2A, HTR2C,
HTRA1, HTT, IBD5, ICOS, IFIH1, IFNG, IGF1, IGF2, IL10RA, IL1A, IL1B, IL1RN, IL2, IL21, IL2RB, IL36RN, IL4, IL4R, IL6, IRF6, IRS1, ITPR3, KCNH2, KCNJ11, KDM5A,
KIR2DL1, KIR2DL3, KIR2DS2, KIR2DS3, KIR2DS4, KIR2DS5, KIR3DL1, LCT, LIPG, LPA, LRRK2, LTA, MBL2, MC4R, MDM2, MECP2, MICA, MICB, MLH1, MME, MMP1, MMP12, MSH2, MST1R, MTHFR,
MTNR1B, MTRR, MTTP, MYH9, MYO9B, NAA25, NAMPT, NEUROD1, NF1, NFKBIL1, NFKBIZ, NOS2, NOTCH4, NPPA, NR3C1, NRG1, NTRK2, P2RY1, P2RY12, PARP1, PAX4, PDGFRA, PICALM, PKLR, PLCE1,
PON1, PON2, PON3, PPARG, PPARGC1A, PSCA, PSMB8, PSMD9, PSORS1C1, PTGS2, PTH1R, PTPRC, RASGRP1, RELN, REN, RETN, RGS1, RGS4, RXRA, RXRB, SELP, SEM1, SFTPA2, SHOX, SLC22A4,
SLC6A3, SLC6A4, SNCA, SSTR5, STXBP5L, TAF1, TAP2, TCF19, TCF4, TCIRG1, TGFB1, TGFBR2, TIMD4, TLR2, TNF, TNFRSF1B, TNXB, TOMM40, TPH1, TPH2, TSHR, TYMS, UBE3A, UGT1A1, UGT1A6,
UGT1A7, UGT1A9, UGT2B15, USH1C, VCAN, VDR, VEGFA, VTN, WFS1, XRCC1, ZNF804A
